# Osteoblast(Mus musculus)

Organism: Mus musculus (genes given as human orthologs)
Source: Harmonizome dataset WikiPathways Pathways 2014
Set type: pathway

Genes (10):
SLC17A2 BGLAP PTH PTH1R FGF23 TNFRSF11B COL1A1 PDGFRB TNFSF11 PDGFRA

Link: http://www.wikipathways.org/instance/WP238_r72001
